# GO0072584 caveolin mediated endocytosis

Organism: Mus musculus
Source: miEAA, miRWalk GO mature

microRNAs (10):
- mmu-miR-301b-3p
- mmu-miR-17-5p
- mmu-miR-136-5p
- mmu-miR-223-3p
- mmu-miR-103-3p
- mmu-miR-19b-3p
- mmu-miR-297a-5p
- mmu-miR-107-3p
- mmu-miR-15a-5p
- mmu-miR-340-5p
